# intermediate cell layer of pelvic urethra of male

Organism: Mus musculus
Source: Alliance of Genome Resources curated wild-type expression
Aspect: anatomical structure

Genes expressed here (23):
- Wnt7b (WNT family member 7B): (TS25, RNA in situ) PMID:21936019
- Apobec3 (apolipoprotein B mRNA editing enzyme, catalytic polypeptide 3): (TS25, RNA in situ) PMID:23920106; (TS28, RNA in situ) PMID:23920106
- Upk1b (uroplakin 1B): (TS25, RNA in situ) PMID:21905163
- Mbd2 (methyl-CpG binding domain protein 2): (TS28, RNA in situ) PMID:23920106; (TS25, RNA in situ) PMID:23920106
- Wnt4 (WNT family member 4): (TS25, RNA in situ) PMID:21936019
- Kremen1 (kringle containing transmembrane protein 1): (TS25, RNA in situ) PMID:21905163
- Tdg (thymine DNA glycosylase): (TS25, RNA in situ) PMID:23920106; (TS28, RNA in situ) PMID:23920106
- Mbd4 (methyl-CpG binding domain protein 4): (TS25, RNA in situ) PMID:23920106; (TS28, RNA in situ) PMID:23920106
- Msh2 (mutS homolog 2): (TS25, RNA in situ) PMID:23920106; (TS28, RNA in situ) PMID:23920106
- Dnmt3a (DNA methyltransferase 3A): (TS28, RNA in situ) PMID:23920106; (TS25, RNA in situ) PMID:23920106
- Tet2 (tet methylcytosine dioxygenase 2): (TS25, RNA in situ) PMID:23920106; (TS28, RNA in situ) PMID:23920106
- Mlh1 (mutL homolog 1): (TS25, RNA in situ) PMID:23920106; (TS28, RNA in situ) PMID:23920106
- Tet3 (tet methylcytosine dioxygenase 3): (TS25, RNA in situ) PMID:23920106; (TS28, RNA in situ) PMID:23920106
- Trp63 (transformation related protein 63): (TS25, immunohistochemistry) PMID:21905163
- Wnt2b (wingless-type MMTV integration siteWNT): (TS25, RNA in situ) PMID:21936019
- Pms2 (PMS1 homolog2, mismatch repair system component): (TS25, RNA in situ) PMID:23920106; (TS28, RNA in situ) PMID:23920106
- Apobec2 (apolipoprotein B mRNA editing enzyme, catalytic polypeptide 2): (TS28, RNA in situ) PMID:23920106; (TS25, RNA in situ) PMID:23920106
- Chd2 (chromodomain helicase DNA binding protein 2): (TS25, RNA in situ) PMID:23920106; (TS28, RNA in situ) PMID:23920106
- Smug1 (single-strand selective monofunctional uracil DNA glycosylase): (TS25, RNA in situ) PMID:23920106; (TS28, RNA in situ) PMID:23920106
- Dnmt3b (DNA methyltransferase 3B): (TS25, RNA in situ) PMID:23920106
- Aicda (activation-induced cytidine deaminase): (TS25, RNA in situ) PMID:23920106; (TS28, RNA in situ) PMID:23920106
- Dnmt1 (DNA methyltransferase 1): (TS25, RNA in situ) PMID:23920106
- Kit (Kit proto-oncogene receptor tyrosine kinase): (TS25, RNA in situ) PMID:21905163

Further genes annotated to more specific terms (29):
- Mif (macrophage migration inhibitory factor (glycosylation-inhibiting factor))
- Rac1 (Rac family small GTPase 1)
- Jag1 (jagged 1)
- Wnt5a (WNT family member 5A)
- Ilf3 (interleukin enhancer binding factor 3)
- Pelo (pelota mRNA surveillance and ribosome rescue factor)
- Krt7 (keratin 7)
- Sprr1a (small proline-rich protein 1A)
- Lrp5 (low density lipoprotein receptor-related protein 5)
- Eaf2 (ELL associated factor 2)
- Krt20 (keratin 20)
- Snai3 (snail family zinc finger 3)
- Cdh1 (cadherin 1)
- Sema3c (sema domain, immunoglobulin domain (Ig), short basic domain, secreted, (semaphorin) 3C)
- Wnt2 (WNT family member 2)
- Esrrg (estrogen-related receptor gamma)
- Fgf9 (fibroblast growth factor 9)
- Amhr2 (anti-Mullerian hormone type 2 receptor)
- Wdr77 (WD repeat domain 77)
- Kdm1a (lysine (K)-specific demethylase 1A)
- Lrp6 (low density lipoprotein receptor-related protein 6)
- Upk3a (uroplakin 3A)
- Tmprss2 (transmembrane protease, serine 2)
- Cd24a (CD24a antigen)
- Grhl2 (grainyhead like transcription factor 2)
- Wnt3a (WNT family member 3A)
- Baz2a (bromodomain adjacent to zinc finger domain, 2A)
- Ptk2 (PTK2 protein tyrosine kinase 2)
- Gata2 (GATA binding protein 2)

Identifier: EMAPA:36121
Parent terms: is a intermediate cell layer of pelvic urethra; part of epithelium of pelvic urethra of male
Child terms with annotated genes: intermediate cell layer of dorsal pelvic urethra of male (39); intermediate cell layer of ventral pelvic urethra of male (37)
